negative regulation of intracellular estrogen receptor signaling pathway
Homo sapiens, Gene Ontology annotations

Any process that stops, prevents, or reduces the frequency, rate or extent of the activity of an intracellular estrogen receptor signaling pathway.

Identifier: GO:0033147
Synonyms: negative regulation of estrogen receptor signalling pathway
Parent terms: is a negative regulation of intracellular steroid hormone receptor signaling pathway; is a regulation of intracellular estrogen receptor signaling pathway
Regulates: negatively regulates estrogen receptor signaling pathway
Aspect: biological process
Evidence codes: IBA biological aspect of ancestor; IDA direct assay; IEA electronic annotation; IGI genetic interaction; IMP mutant phenotype; ISS sequence or structural similarity

Genes annotated directly (13):
- BRCA1 (BRCA1 DNA repair associated): involved in, IMP PMID:17505062
- CDK12 (cyclin dependent kinase 12): involved in, IMP PMID:19651820
- CNOT1 (CCR4-NOT transcription complex subunit 1): involved in, IDA PMID:16778766
- CNOT2 (CCR4-NOT transcription complex subunit 2): involved in, IMP PMID:16778766
- CNOT9 (CCR4-NOT transcription complex subunit 9): involved in, IMP PMID:16778766
- ISL1 (ISL LIM homeobox 1): involved in, ISS; IEA
- KANK2 (KN motif and ankyrin repeat domains 2): involved in, IDA PMID:17476305; IBA
- LBH (LBH regulator of Wnt signaling pathway): involved in, IEA
- STRN3 (striatin 3): involved in, ISS; IBA; IEA
- TP63 (tumor protein p63): involved in, IEA
- VPS11 (VPS11 core subunit of CORVET and HOPS complexes): involved in, IGI with VPS18 PMID:31015428
- VPS18 (VPS18 core subunit of CORVET and HOPS complexes): involved in, IGI with VPS11 PMID:31015428
- ZNF366 (zinc finger protein 366): involved in, IDA PMID:17085477; IBA
